Organism: Homo sapiens
Source: GTRD 20.06
Method: at least one ChIP-seq meta-cluster of the factor in the promoter, -1000 to +100 bp from the transcription start site

Bound genes (51):
OPTN ENSG00000225760 ENSG00000279229 ENSG00000220204 PTCH1 FAM168A ENSG00000256825 ENSG00000255568 TSC22D4 EFHB LBX1-AS1 LINC01132 STAT6 TYR ENSG00000239332 LINC01022 RABGAP1L QPCTL CDKL5 TRAPPC9 FBXO31 KSR2 SNRPD2 EFCAB7 BRWD1
CERS5 CRYZL1 MIR7-3HG ARF3 ENSG00000256725 ASPHD1 ENSG00000274915 ITSN1 CASC3 ARHGAP24 STX6 CORO1C PLEKHG3 ATN1 ZNF10 FCHSD2 ENSG00000225978 ZNF790 MAP1LC3B TXLNB BCL7A ANKRD54 ITGB3BP CABIN1 DBH-AS1
PRSS8

Factor: ZNF169 (zinc finger protein 169)
